# sensory system

Organism: Xenopus tropicalis
Source: Alliance of Genome Resources curated wild-type expression

Part of the nervous system responsible for processing sensory information.

Genes expressed here (64):
- fgf8 (fibroblast growth factor 8): (NF stage 40, RNA in situ) PMID:19322767
- pcmtd1 (protein-L-isoaspartate (D-aspartate) O-methyltransferase domain containing 1): (NF stage 20 to 33/34, RNA in situ) PMID:18472403
- zmcm3 (Putative ortholog of dNA replication licensing factor MCM3): (NF stage 39, RNA in situ) PMID:22275214
- rapgef5 (Rap guanine nucleotide exchange factor 5): (NF stage 28, RNA in situ) PMID:29290587
- zmym2 (zinc finger MYM-type containing 2): (NF stage 28, RNA in situ) PMID:21089078; (NF stage 24, RNA in situ) PMID:21089078
- dnajc19 (DnaJ heat shock protein family (Hsp40) member C19): (NF stage 29 and 30, RNA in situ) PMID:15763210
- fgf1 (fibroblast growth factor 1): (NF stage 28, RNA in situ) PMID:19322767
- spaca5l.2 (sperm acrosome associated 5 like 2): (NF stage 20 to 32, RNA in situ) PMID:18472403
- dnajc15 (DnaJ heat shock protein family (Hsp40) member C15): (NF stage 20 to 33/34, RNA in situ) PMID:18472403
- taar1 (trace amine associated receptor 1): (NF stage 66, RNA in situ) PMID:19490026
- hnrnpu (heterogeneous nuclear ribonucleoprotein U (scaffold attachment factor A)): (NF stage 28, RNA in situ) PMID:15763210; (NF stage 29 and 30, RNA in situ) PMID:15763210
- otx2 (orthodenticle homeobox 2): (NF stage 25 to 26, RNA in situ) PMID:16321373
- sox8 (SRY-box 8): (NF stage 28, RNA in situ) PMID:20206618
- xkr9 (X-linked Kx blood group related 9): (NF stage 28, RNA in situ) PMID:18472403; (NF stage 20 to 28, RNA in situ) PMID:18472403
- msc (musculin): (NF stage 39 to 66, RNA in situ) PMID:26042028
- inka1 (inka box actin regulator 1): (NF stage 28, RNA in situ) PMID:15763210
- KIAA0586 (KIAA0586): (NF stage 29 and 30, RNA in situ) PMID:18472403
- gsx1 (GS homeobox 1): (NF stage 31, RNA in situ) PMID:19097192
- dusp4 (dual specificity phosphatase 4): (NF stage 19 to 40, RNA in situ) PMID:18472403; (NF stage 40, RNA in situ) PMID:18472403
- sox3 (SRY-box 3): (NF stage 28, RNA in situ) PMID:20206618
- tbx2 (T-box 2): (NF stage 29 and 30 to 33/34, RNA in situ) PMID:16477648
- etv1 (ETS variant transcription factor 1): (NF stage 29 and 30, RNA in situ) PMID:15763210
- nek2l (NIMA-related kinase 2 like): (NF stage 27, RNA in situ) PMID:26493400
- sp8 (Sp8 transcription factor): (NF stage 26, RNA in situ) PMID:24722637; (NF stage 33 and 34, RNA in situ) PMID:24722637
- dio2 (deiodinase, iodothyronine, type 2): (NF stage 2 (2-cell) to 43, RNA in situ) PMID:17073826
- lrrc8a (leucine rich repeat containing 8 VRAC subunit A): (NF stage 26 to 29/30, RNA in situ) PMID:21282601
- sox7 (SRY-box 7): (NF stage 20 to 33/34, RNA in situ) PMID:18472403
- kcnh6 (potassium channel, voltage gated eag related subfamily H, member 6): (NF stage 28, RNA in situ) PMID:36335122
- csnk2b (casein kinase 2 beta): (NF stage 28, RNA in situ) PMID:21089078; (NF stage 20 to 21, RNA in situ) PMID:21089078; 1 more
- spry3 (sprouty RTK signaling antagonist 3): (NF stage 28, RNA in situ) PMID:21062861; (NF stage 40, RNA in situ) PMID:21062861
- pa2g4 (proliferation-associated 2G4): (NF stage 33 and 34, RNA in situ) PMID:21089078; (NF stage 28, RNA in situ) PMID:21089078
- olfr520 (olfactory receptor 520): (NF stage 55, RNA in situ) PMID:22509266; (NF stage 66, RNA in situ) PMID:22509266
- dyrk1a (dual specificity tyrosine-(Y)-phosphorylation regulated kinase 1A): (NF stage 46, RNA in situ) PMID:32467234; (NF stage 32, RNA in situ) PMID:32467234
- galnt11 (polypeptide N-acetylgalactosaminyltransferase 11): (NF stage 26 to 35/36, RNA in situ) PMID:21282601
- nup188 (nucleoporin 188kDa): (NF stage 26 to 35/36, RNA in situ) PMID:21282601
- hsf3 (heat shock transcription factor 3): (NF stage 33 and 34, RNA in situ) PMID:18472403
- dusp11 (dual specificity phosphatase 11): (NF stage 32, RNA in situ) PMID:18472403
- sulf2 (sulfatase 2): (NF stage 35 and 36, RNA in situ) PMID:20206618
- onecut1 (one cut homeobox 1): (NF stage 35 and 36, RNA in situ) PMID:19705447; (NF stage 32, RNA in situ) PMID:19123138; 1 more
- arc (activity-regulated cytoskeleton-associated protein): (NF stage 66, RNA in situ) PMID:20602363
- taar2 (trace amine associated receptor 2): (NF stage 66, RNA in situ) PMID:19490026
- fgf10 (fibroblast growth factor 10): (NF stage 28, RNA in situ) PMID:19322767
- bop1 (BOP1 ribosomal biogenesis factor): (NF stage 20 to 21, RNA in situ) PMID:21089078
- mical2 (microtubule associated monooxygenase, calponin and LIM domain containing 2): (NF stage 27, RNA in situ) PMID:21183475
- tle4 (TLE family member 4, transcriptional corepressor): (NF stage 28, RNA in situ) PMID:21089078
- ntrk2 (neurotrophic receptor tyrosine kinase 2): (NF stage 28, RNA in situ) PMID:21062861
- sobp (sine oculis binding protein homolog): (NF stage 33 and 34, RNA in situ) PMID:21089078; (NF stage 24, RNA in situ) PMID:21089078
- fgf12 (fibroblast growth factor 12): (NF stage 28, RNA in situ) PMID:19322767; (NF stage 28 to 35/36, RNA in situ) PMID:19322767; 2 more
- neurog1 (neurogenin 1): (NF stage 29 and 30, RNA in situ) PMID:19161242; (NF stage 20 to 22, RNA in situ) PMID:19161242
- ahctf1 (AT-hook containing transcription factor 1): (NF stage 29 and 30, RNA in situ) PMID:18472403
- fubp1 (far upstream element binding protein 1): (NF stage 33 and 34, RNA in situ) PMID:18472403
- dlx5 (distal-less homeobox 5): (NF stage 28, RNA in situ) PMID:25756904
- neurod1 (neuronal differentiation 1): (NF stage 28, RNA in situ) PMID:20206618; (NF stage 22, RNA in situ) PMID:20206618; 1 more
- ddx43 (DEAD-box helicase 43): (NF stage 28, RNA in situ) PMID:21089078
- phf20l1 (PHD finger protein 20 like 1): (NF stage 20 to 28, RNA in situ) PMID:18472403
- dscam (Down syndrome cell adhesion molecule): (NF stage 33 and 34, RNA in situ) PMID:25088188; (NF stage 27, RNA in situ) PMID:25088188
- wwtr1 (WW domain containing transcription regulator 1): (NF stage 29 and 30, RNA in situ) PMID:20979024
- adamts9 (ADAM metallopeptidase with thrombospondin type 1 motif 9): (NF stage 33 and 34, RNA in situ) PMID:29935379; (NF stage 41, RNA in situ) PMID:29935379
- greb1 (growth regulating estrogen receptor binding 1): (NF stage 33 and 34 to 35/36, RNA in situ) PMID:21282601; (NF stage 26 to 29/30, RNA in situ) PMID:21282601
- bmp2 (bone morphogenetic protein 2): (NF stage 28 to 29/30, RNA in situ) PMID:11677055
- ebag9 (estrogen receptor binding site associated, antigen, 9): (NF stage 20 to 33/34, RNA in situ) PMID:18472403
- obp (olfactory binding protein): (NF stage 66, RNA in situ) PMID:16190893
- gadd45g (growth arrest and DNA damage inducible gamma): (NF stage 28, RNA in situ) PMID:21089078; (NF stage 19 to 40, RNA in situ) PMID:18472403; 1 more
- wdr73 (WD repeat domain 73): (NF stage 18 to 33/34, RNA in situ) PMID:18472403

Further genes annotated to more specific terms (234):
znrf3, lurap1, skp1, epha4, sox2, tgfbr2, akr1d1, alpl, rax, usp21, rspo3, fbxo16, tbx6, rpl26l1, fzd4, csnk1g1, srsf12, pxdn, nop58, tcf3, gnas, sox9, wnt16, zc3h3, tcf12,
rab32, rbm28, calu, mcc, ptprk, msx1, ascl4, serbp1, tmem114, kdm6a, eya1, utp4, rps19, tubb2b, tk1, cops2, nucks1, foxj1.2, ranbp1, osr1, gxylt1, neurog2, tbx1, hes6.2, prdx2,
srsf7, elavl3, six3, foxn4, akirin2, tle2, rhou, slc39a12, rpl38, rpl35a, fndc3b, crb2, gbx2.2, ppp1r14b, tcf7, gnaq, bdnf, fgf2, fgf3, zbtb2, znf326, fgf4, ndrg4, mab21l1, nrxn1,
rps14, irx1, oc90, arx, tcof1, lhx2, pacrg, fgf6, tle5, fgf13, rps29, srsf5, gpx3, yap1, rock2, agr3, lrr1, egr2, vsx1, trmt2a, ezh2, fosl1, rps7, dct, tbx5,
mcmbp, not, six6, fosl2, l1cam, cdknx, tp53inp1, dnajc27, gpat2, foxg1, triap1, gadd45a, fgf22, myc, ssbp1, ccdc85c, thdl17, ric8a, wnt2, gna13, bmp4, pax8, fgf20, pitx2, ckb,
hey1, fgfr2, sox6, rpl15, mecr, wnt3, mhc1-uda, crygdl.43, wnt9a, ndrg1, shank3, pax6, idh2, kpnb1, dcun1d3, adam23, tra2a, tle1, pla2g2e, ywhae, fgfr3, mafb, gtf2f1, itgb1bp2, fgf9,
cul1, gnai2, crx, mgrn1, fgf14, slc1a2, wnt9b, apoc1, nol11, npnt, znf84, rfx2, foxd4l1, sulf1, ovol2, itgb1, fgfr4, rps17, aurka, tp53, spry2, fgf7, foxi2, osr2, numbl,
gsx2, thdl18, ddx39a, sfrp1, tbx20, clk2, fezf2, myb, pax2, isl1, stk17a, angptl4, katnal2, srd5a1, fgf23, fbxo41, pes1, psd4, ptmap12, ndrg3, srd5a2, rap1a, elavl2, spry4, hes4,
cpeb3, numb, bambi, zbtb43, zgpat, foxe3, atoh1, ppip5k1, trpc2, ncapg, supt6h, dio3, vwa8, aplnr, hesx1, srd5a3, atp1a1, prkacb, kazn, sbds, tub, fgfr1, egr3, mcidas, kdm6b,
tpo, mab21l2, rap2a, tyr, srsf3, nog, snrpd1, ndrg2, fgf19

Identifier: XAO:0003194
Parent terms: is a anatomical system; part of nervous system
Child terms with annotated genes: vestibuloauditory system (164); visual system (249)
